FADROZOLE
Homo sapiens, Probes & Drugs

Targets (4):
- CYP11B1 (cytochrome P450 family 11 subfamily B member 1): inhibitor; biochemical pActivity 8.66; cellular pActivity 8.03
- CYP11B2 (cytochrome P450 family 11 subfamily B member 2): inhibitor; biochemical pActivity 9.1; cellular pActivity 9.0
- CYP19A1 (cytochrome P450 family 19 subfamily A member 1): inhibitor; biochemical pActivity 8.35; drug target
- KCNH2 (potassium voltage-gated channel subfamily H member 2): biochemical pActivity 5.0
